Organism: Mus musculus (genes given as human orthologs)
Source: Harmonizome dataset MGI Mouse Phenotype Associations 2023
Set type: phenotype
Association: gene-phenotype associations from phenotyping studies of knockout mice
Measurement: association by various assays depending on phenotype

Genes (8):
- PIEZO1 (piezo type mechanosensitive ion channel component 1 (Er blood group))
- CRELD1 (CRELD disulfide isomerase 1)
- CREBBP (CREB binding lysine acetyltransferase)
- PAXIP1 (PAX interacting protein 1)
- FOXO1 (forkhead box O1)
- KDR (kinase insert domain receptor)
- TTN (titin)
- PTPRB (protein tyrosine phosphatase receptor type B)

Gene set: absent organized vascular network
formation of vasculature, but failure to differentiate into stereotypic organized pattern (Mammalian Phenotype Ontology, MP_0000263)
